APPL1
Homo sapiens, Harmonizome dataset NURSA Protein-Protein Interactions

adaptor protein, phosphotyrosine interaction, PH domain and leucine zipper containing 1. The protein encoded by this gene has been shown to be involved in the regulation of cell proliferation, and in the crosstalk between the adiponectin signalling and insulin signalling pathways. The encoded protein binds many other proteins, including RAB5A, DCC, AKT2, PIK3CA, adiponectin receptors, and proteins of the NuRD/MeCP1 complex. This protein is found associated with endosomal membranes, but can be released by EGF and translocated to the nucleus. [provided by RefSeq, Jul 2008] (NCBI Entrez Gene Database, 26060)

Link: http://www.ncbi.nlm.nih.gov/gene/26060
Set type: interacting protein
Association: protein-protein associations by co-occurrence of proteins in complexes recovered using IP-MS
Measurement: protein complex by immuno-precipitation followed by mass spectrometry

Genes (2):
- DGCR6 (DiGeorge syndrome critical region gene 6)
- SFN (stratifin)
